# PAX1 (paired box 1)

Organism: Homo sapiens
Source: ChEA3 tissue library, colon
Content: genes co-expressed with the factor in samples of this tissue

Co-expressed genes (300):
CYCSP5 ELL2P2 RP11-1003J3.1 OR4C10P RP11-795A2.2 CTD-2015H6.2 RP11-492C2.1 NLRP9P1 RP11-235G24.2 OR7E24 CTD-2014N11.2 EEF1A1P37 RP3-364H10.1 DUXAP3 SPINT3 HAUS6P2 MTND4P29 RP11-640N20.9 OR7E21P TRMT112P4 UBE2V1P11 RP11-415H23.4 RAP1BP3 OR51C4P FAM197Y4
SMPD4P2 MTCO3P30 PRDX3P3 AP000275.64 CTC-661I16.2 ZNF736P10Y CTB-147N14.7 RP11-14J7.1 OR5M4P CDY5P CDY9P KRT18P50 AC092570.3 RPSAP65 OR6C72P RP11-168P6.2 USP9YP5 RP11-115M14.1 GSTA12P RP11-195C7.3 RP11-361F19.1 RP11-468N14.1 RPL17P3 ELOCP23 IFITM8P
KRTAP1-1 RP11-428P16.3 SOST HMGB3P5 MTATP6P30 AHCYP5 MTND4LP18 GOLGA6L16P OR10G9 CYP4F9P RP11-232D9.1 RP13-643D4.1 RP11-174C7.1 RP11-402D21.3 DNAJC19P7 KCTD9P4 SUMO2P7 OR6N2 VN1R74P ISCUP1 CFTRP1 RP11-598O12.1 PROP1 RBMY2AP AP1S2P1
RP11-430A19.2 ATP5MC1P8 AC004941.5 AC006335.2 MTND4LP26 ZDHHC20P4 CYP2C44 ATP5PFP1 RP11-299H22.3 RP11-702C7.2 AC011155.1 C11orf40 RP11-87N24.1 SCGB1D5P EEF1B2P5 RP11-372E1.7 OR4A1P RP11-417J1.3 RBMY2CP RBMY2DP OR2J4P MIX23P5 MTCO1P17 TMEM256P2 CSN1S2AP
RP11-301A5.2 RP11-60C6.3 RP11-287J9.1 RP11-82O2.2 PRAMEF25 RP11-164A6.1 B4GALNT2P1 KRT43P AC018892.8 VN1R93P PLCZ1 RP11-420B22.2 AP000445.2 RP5-964H19.2 APOOP3 KB-1562D12.2 CCER1 RP11-247I13.6 KRT8P27 BNIP3P34 AC009237.4 RP11-56O18.1 RP11-526K21.2 IGKV2-19 PRG3
PDLIM1P1 RP11-25D10.2 TAB3P1 RPL31P33 ZNF732 CTB-16J4.1 SETP21 TBCAP2 RP11-475E11.2 OR1N2 ANKRD26P3 TRPC7 UBQLNL RP11-719K4.7 RP11-318G8.2 RP11-674E16.1 IGHVII-74-1 TECTB HMGB1P30 AC093106.6 RP11-134L4.2 RP11-831F12.4 ARPP21 USP9YP29 RP11-696L21.2
CTD-2014N11.1 CRIPTOP4 RP4-673D20.6 RP11-449H3.2 RBMY2WP MXRA5Y RP11-269M20.2 MTND1P18 RP11-151H2.1 KERA RPL23AP62 PEBP1P3 RBMY2BP SKP1P3 RBMY2XP CYCSP11 TRGVB AC068287.1 RP11-1E11.2 RP11-313M3.1 RP13-644M16.3 C4orf51 OR56A1 RP11-162O14.1 RP11-162O14.2
RP11-18O11.1 LARP7P4 RP11-697N18.2 TOPORSLP FAM8A3P TERF1P5 ALG1L15P MAP1LC3BP1 RP11-3B12.4 SPATA4 RP11-1029F8.1 MEI4 UGT2B25P PSMC1P12 RS1 PYHIN5P MEMO1P5 CTD-2014N11.3 SIGLECL1 FRG2B RP11-423E7.1 PAICSP3 SPDYE19P TPM4P1 RNF6P1
RP11-345J4.1 RP11-195C7.2 TTLL8 RP11-629B11.4 RP11-131J4.12 NF1P1 RP11-107C16.2 CR848007.5 RP11-84O12.3 LEUTX FDPSP5 CTC-461H2.3 LYZL4 HNRNPA3P16 ECT2L RP3-412A9.12 RP1-39G22.4 RP1-272E8.1 MTCYBP24 AC097713.5 RP11-312J18.7 RP11-288C17.3 OR4N2 RP11-402G3.4 RP11-163O19.10
AC004158.1 AC007919.19 FABP5P6 FARSBP1 UBE2V1P5 RP11-747H7.1 AC072061.2 KLRF2 RPL7P52 OR51A3P DUSP13B RP11-570J4.1 TRIM51HP RP11-178A10.3 NXNL1 IGKV2D-19 RP11-1042B17.2 RP11-567O18.1 RPS24P18 PHKBP2 TPT1P3 GU182352.1 RP11-123C5.5 TRIM48 RP4-675G8.3
UBE2V2P3 AC007325.1 ASB15 GTF2IP8 AC004159.1 RP11-391J13.1 RP11-409K15.1 PNPT1P2 RP11-544A12.5 AC007899.3 RP11-114M5.3 RP11-291C6.1 HSPE1P16 PSMC1P7 TRIM49D1 RP11-274J15.2 MRPS10P2 CR769776.3 IGHVIII-44 RPS12P18 RP11-214J9.1 RPS7P5 SEC63P2 SLC7A13 RPSAP4
OR10V2P OCM GABRG3 RP11-1166P10.7 TARDBPP2 UCP1 YPEL5P2 RP11-29O13.1 ANKRD62P1 PSMC1P11 SLC26A5 RP11-183K14.1 NR6A1 RP4-635A23.3 CDY4P RP1-179N16.3 TRIM50 RBMX2P2 BRINP1 RP11-231E6.3 PRR27 NDUFB4P3 RP11-628J14.1 ACTR3BP5 OR2T6
